microRNA set: P00016 Cytoskeletal regulation by Rho GTPase
Species: Homo sapiens
Database: miEAA, miRWalk Pathways mature

microRNAs (138):
- hsa-let-7a-5p
- hsa-let-7b-5p
- hsa-let-7c-5p
- hsa-let-7e-5p
- hsa-miR-1-3p
- hsa-miR-100-5p
- hsa-miR-101-3p
- hsa-miR-106a-5p
- hsa-miR-106b-3p
- hsa-miR-106b-5p
- hsa-miR-107
- hsa-miR-10a-5p
- hsa-miR-10b-5p
- hsa-miR-1180-3p
- hsa-miR-122-5p
- hsa-miR-1226-3p
- hsa-miR-1227-3p
- hsa-miR-1229-3p
- hsa-miR-124-3p
- hsa-miR-125a-5p
- hsa-miR-128-3p
- hsa-miR-1292-5p
- hsa-miR-1295a
- hsa-miR-1296-5p
- hsa-miR-1301-3p
- hsa-miR-1303
- hsa-miR-1307-3p
- hsa-miR-130b-3p
- hsa-miR-132-3p
- hsa-miR-133a-3p
- hsa-miR-137-3p
- hsa-miR-138-5p
- hsa-miR-142-3p
- hsa-miR-145-5p
- hsa-miR-146a-5p
- hsa-miR-148b-3p
- hsa-miR-149-5p
- hsa-miR-155-5p
- hsa-miR-16-5p
- hsa-miR-17-3p
- hsa-miR-17-5p
- hsa-miR-182-5p
- hsa-miR-183-5p
- hsa-miR-185-5p
- hsa-miR-186-5p
- hsa-miR-18a-3p
- hsa-miR-18a-5p
- hsa-miR-192-5p
- hsa-miR-193b-3p
- hsa-miR-194-5p
- hsa-miR-195-5p
- hsa-miR-196a-5p
- hsa-miR-196b-5p
- hsa-miR-197-3p
- hsa-miR-19b-3p
- hsa-miR-200c-3p
- hsa-miR-204-5p
- hsa-miR-20a-5p
- hsa-miR-21-5p
- hsa-miR-215-5p
- hsa-miR-216a-5p
- hsa-miR-218-5p
- hsa-miR-22-3p
- hsa-miR-221-3p
- hsa-miR-222-3p
- hsa-miR-223-3p
- hsa-miR-224-5p
- hsa-miR-23a-3p
- hsa-miR-23b-3p
- hsa-miR-24-3p
- hsa-miR-25-3p
- hsa-miR-26a-5p
- hsa-miR-26b-5p
- hsa-miR-27b-3p
- hsa-miR-29a-3p
- hsa-miR-29b-3p
- hsa-miR-29c-3p
- hsa-miR-301a-3p
- hsa-miR-302b-3p
- hsa-miR-30a-5p
- hsa-miR-30c-2-3p
- hsa-miR-30c-5p
- hsa-miR-31-5p
- hsa-miR-3176
- hsa-miR-320a-3p
- hsa-miR-320b
- hsa-miR-320c
- hsa-miR-324-3p
- hsa-miR-324-5p
- hsa-miR-326
- hsa-miR-328-3p
- hsa-miR-330-3p
- hsa-miR-330-5p
- hsa-miR-331-3p
- hsa-miR-335-5p
- hsa-miR-340-5p
- hsa-miR-342-3p
- hsa-miR-346
- hsa-miR-34a-5p
- hsa-miR-361-5p
- hsa-miR-3615
- hsa-miR-365a-3p
- hsa-miR-372-3p
- hsa-miR-373-3p
- hsa-miR-374b-5p
- hsa-miR-375-3p
- hsa-miR-377-3p
- hsa-miR-378a-3p
- hsa-miR-421
- hsa-miR-423-5p
- hsa-miR-455-3p
- hsa-miR-484
- hsa-miR-500a-3p
- hsa-miR-505-3p
- hsa-miR-584-5p
- hsa-miR-608
- hsa-miR-610
- hsa-miR-615-3p
- hsa-miR-644a
- hsa-miR-652-3p
- hsa-miR-7-5p
- hsa-miR-708-5p
- hsa-miR-744-5p
- hsa-miR-766-3p
- hsa-miR-769-3p
- hsa-miR-877-3p
- hsa-miR-877-5p
- hsa-miR-9-5p
- hsa-miR-92a-1-5p
- hsa-miR-92a-3p
- hsa-miR-92b-3p
- hsa-miR-93-3p
- hsa-miR-93-5p
- hsa-miR-935
- hsa-miR-941
- hsa-miR-98-5p
- hsa-miR-99b-3p
- hsa-miR-99b-5p
